Gene set: TG(18:0/18:1(9Z)/18:2(9Z,12Z))[iso6]
Species: Homo sapiens
Database: Harmonizome dataset HMDB Metabolites of Enzymes
Link: http://www.hmdb.ca/metabolites/HMDB05405
Set type: metabolite
Association: protein-metabolite associations by manual literature curation
Measurement: association by literature curation

Genes (30):
APOC2, CEL, CES1, CPT1A, CPT1B, CPT2, DGAT1, DGAT2, GPAT3, LIPA, LIPC, LIPE, LIPF, LIPG, LPL, MGLL, MOGAT1, MOGAT2, MOGAT3, MTTP, P4HB, PLB1, PLIN4, PNLIP, PNLIPRP1,
PNLIPRP2, PNLIPRP3, PNPLA2, PNPLA3, PNPLA4
